# Fluid Transport (GO:0042044)

Organism: Homo sapiens
Source: Enrichr library GO Biological Process 2026
Set type: genes annotated to a Gene Ontology biological process
Resource: http://www.geneontology.org/

Genes (19):
- AQP1 (aquaporin 1 (Colton blood group))
- AQP10 (aquaporin 10)
- AQP11 (aquaporin 11)
- AQP2 (aquaporin 2)
- AQP3 (aquaporin 3 (Gill blood group))
- AQP4 (aquaporin 4)
- AQP5 (aquaporin 5)
- AQP7 (aquaporin 7)
- AQP7B (aquaporin 7B)
- AQP8 (aquaporin 8)
- AQP9 (aquaporin 9)
- AVP (arginine vasopressin)
- CFTR (CF transmembrane conductance regulator)
- CLDN18 (claudin 18)
- MIP (major intrinsic protein of lens fiber)
- NHERF4 (NHERF family PDZ scaffold protein 4)
- SLC26A6 (solute carrier family 26 member 6)
- SLC4A11 (solute carrier family 4 member 11)
- UPK3A (uroplakin 3A)
